Organism: Homo sapiens
Source: CellMarker 2.0
Tissue: Testis
Condition: normal

Marker genes (34):
- ACRV1 (acrosomal vesicle protein 1): experiment (PMID 32504559)
- BEND4 (BEN domain containing 4): experiment (PMID 32504559)
- BRDT (bromodomain testis associated): experiment (PMID 32504559)
- C19orf84 (chromosome 19 open reading frame 84): experiment (PMID 35334216)
- CD9 (CD9 molecule): experiment (PMID 35334216)
- CENP1: experiment (PMID 32504559)
- DAZL (deleted in azoospermia like): experiment (PMID 32504559)
- DMRT1 (doublesex and mab-3 related transcription factor 1): experiment (PMID 32504559)
- FGFR3 (fibroblast growth factor receptor 3): experiment (PMID 35334216)
- FMR1 (fragile X messenger ribonucleoprotein 1): experiment (PMID 32504559)
- GFRA1 (GDNF family receptor alpha 1): experiment (PMID 35334216)
- H1-7 (H1.7 linker histone): reported as H1FNT; experiment (PMID 32504559)
- ID4 (inhibitor of DNA binding 4): experiment (PMID 32504559, 35334216)
- ITGA6 (integrin subunit alpha 6): experiment (PMID 32661178)
- KIT (KIT proto-oncogene, receptor tyrosine kinase): experiment (PMID 32661178)
- L1TD1 (LINE1 type transposase domain containing 1): experiment (PMID 32504559)
- MORC1 (MORC family CW-type zinc finger 1): experiment (PMID 32504559)
- NANOS2 (nanos C2HC-type zinc finger 2): experiment (PMID 35334216)
- NR6A1 (nuclear receptor subfamily 6 group A member 1): experiment (PMID 32504559)
- PIWIL1 (piwi like RNA-mediated gene silencing 1): experiment (PMID 32504559)
- PIWIL4 (piwi like RNA-mediated gene silencing 4): experiment (PMID 32661178, 35334216)
- PLPPR3 (phospholipid phosphatase related 3): experiment (PMID 32661178, 35334216)
- SPACA3 (sperm acrosome associated 3): experiment (PMID 32504559)
- SPACA4 (sperm acrosome associated 4): experiment (PMID 32504559)
- SPATA16 (spermatogenesis associated 16): experiment (PMID 32504559)
- SYCP1 (synaptonemal complex protein 1): experiment (PMID 32504559)
- SYCP2 (synaptonemal complex protein 2): experiment (PMID 32504559)
- SYCP3 (synaptonemal complex protein 3): experiment (PMID 31928944, 32504559)
- TSPAN33 (tetraspanin 33): experiment (PMID 35334216)
- UCHL1 (ubiquitin C-terminal hydrolase L1): experiment (PMID 32504559)
- UTF1 (undifferentiated embryonic cell transcription factor 1): experiment (PMID 32661178, 35334216)
- YBX2 (Y-box binding protein 2): experiment (PMID 32504559)
- ZBTB16 (zinc finger and BTB domain containing 16): reported as PLZF; experiment (PMID 35334216)
- ZBTB43 (zinc finger and BTB domain containing 43): experiment (PMID 32504559)

Cell type: Spermatogonial cell, Testis
Cell Ontology: CL:0000020
Papers: The Dynamic Transcriptional Cell Atlas of Testis Development during Human Puberty. Cell stem cell 2020 (PMID 31928944) | Single-Cell RNA Sequencing of Human, Macaque, and Mouse Testes Uncovers Conserved and Divergent Features of Mammalian Spermatogenesis. Developmental cell 2020 (PMID 32504559) | Transcriptome profiling reveals signaling conditions dictating human spermatogonia fate in vitro. Proceedings of the National Academy of Sciences of the United States of America 2020 (PMID 32661178) | Transcriptional profiling of β-2M - SPα-6 + THY1 + spermatogonial stem cells in human spermatogenesis. Stem cell reports 2022 (PMID 35334216)
